GO term: TFIIIC-class transcription factor complex binding
Species: Canis lupus familiaris
Database: Gene Ontology annotations
Description: Binding to a general RNA polymerase III transcription factor belonging to the TFIIC complex, one of the factors involved in formation of the preinitiation complex (PIC) by RNA polymerase III.
Identifier: GO:0001156
Synonyms: TFIIIC-class transcription factor binding
Parent terms: is a RNA polymerase III general transcription initiation factor binding
Aspect: molecular function
Evidence codes: IEA electronic annotation

Genes annotated directly (2):
- BDP1 (B double prime 1, subunit of RNA polymerase III transcription initiation factor IIIB): enables, IEA
- MTOR (mechanistic target of rapamycin kinase): enables, IEA
